5-aminolevulinate synthase activity
Macaca mulatta, Gene Ontology annotations

Catalysis of the reaction: glycine + H+ + succinyl-CoA = 5-aminolevulinate + CO2 + CoA.

Identifier: GO:0003870
Parent terms: is a N-succinyltransferase activity
Aspect: molecular function
Evidence codes: IBA biological aspect of ancestor; IEA electronic annotation

Genes annotated directly (2):
- ALAS1 (5'-aminolevulinate synthase 1): enables, IBA; IEA
- ALAS2 (5'-aminolevulinate synthase 2): enables, IEA; IBA
